# actin ubiquitination

Organism: Rattus norvegicus
Source: Gene Ontology annotations
Aspect: biological process
Evidence codes: ISO sequence orthology

The modification of actin by addition of ubiquitin groups.

Genes annotated directly (1):
- Trim32 (tripartite motif-containing 32): acts upstream of or within, ISO

Identifier: GO:0007014
Parent terms: is a protein ubiquitination; is a actin modification
